Organism: Rattus norvegicus
Source: Gene Ontology annotations
Aspect: biological process
Evidence codes: ISO sequence orthology

Genes annotated directly (2):
- Ces1d (carboxylesterase 1D): involved in, ISO
- Cldn2 (claudin 2): involved in, ISO

Further genes annotated to more specific terms (3):
- Mir33 (microRNA 33)
- Tnf (tumor necrosis factor)
- Abcb11 (ATP binding cassette subfamily B member 11)

GO term: regulation of bile acid secretion
Any process that modulates the frequency, rate or extent of the controlled release of bile acid from a cell or a tissue.
Identifier: GO:0120188
Parent terms: is a regulation of organic acid transport; is a regulation of secretion
Regulates: regulates bile acid secretion
Child terms with annotated genes: positive regulation of bile acid secretion (1); negative regulation of bile acid secretion (2)
